combined oxidative phosphorylation deficiency 8
Rattus norvegicus, Alliance of Genome Resources disease annotations

A combined oxidative phosphorylation deficiency characterized by lethal infantile hypertrophic cardiomyopathy and in some cases subtle skeletal muscle and brain involvement that has material basis in homozygous or compound heterozygous mutation in the AARS2 gene on chromosome 6p21.1.

Identifier: DOID:0111479
Synonyms: COMBINED OXIDATIVE PHOSPHORYLATION DEFECT TYPE 8; COXPD8; fatal infantile mitochondrial cardiomyopathy; hypertrophic mitochondrial cardiomyopathy, fatal infantile
Parent terms: is a autosomal recessive disease; is a combined oxidative phosphorylation deficiency
Evidence codes: IEA electronic annotation

Associated genes (1):
- Aars2 (alanyl-tRNA synthetase 2, mitochondrial): implicated via orthology, IEA based on AARS2 (Hsa)
